# Macrophages

Organism: Homo sapiens
Source: PanglaoDB
Organ: Immune system
Germ layer: Mesoderm

Canonical markers (127):
ADAM8, ADGRE1, ADGRE5, AHR, AIF1, ARL11, C3AR1, C5AR1, CCL2, CCL22, CCL24, CCL3, CCL5, CCL7, CCR2, CCR5, CCR7, CD14, CD163, CD180, CD19, CD200, CD200R1, CD300A, CD33,
CD36, CD3E, CD5L, CD68, CD74, CD80, CD83, CD86, CHIT1, CLEC10A, CLEC4D, CLEC7A, CPM, CSF1R, CTSK, CX3CR1, CXCL1, CXCL16, CXCL2, CYBB, CYP27A1, CYTH4, DAB2, DNASE1L3, DUSP5,
EGLN3, F13A1, FABP4, FCGR1A, FCGR3A, FGD2, FGL2, FGR, FMNL1, FPR1, FUT4, GATA6, GDF15, GPNMB, GPR132, GPR171, GPR34, HFE, HILPDA, HPGD, HPGDS, IFNAR2, IL1B, IRF5, ITGAL,
ITGAM, ITGAX, JAML, LGALS3, LILRA5, LILRB4, LPCAT2, LYVE1, MAF, MARCHF1, MMP12, MMP9, MRC1, MS4A4A, MS4A6A, MS4A7, MYO1G, NAAA, NCEH1, NR4A3, NRP2, P2RY6, PARP14, PLTP, PPARG,
RAB20, RAB7B, RBPJ, RGS1, RUNX3, S100A4, S100A8, SAMSN1, SCIMP, SLAMF7, SLAMF9, SLC11A1, SLC15A3, SLC37A2, SLCO2B1, SNX20, STAB1, SYK, TGFBR1, TLR2, TLR4, TNF, TREM2, TREML4, TYROBP,
UCP2, VSIG4

Other markers (1):
- SLC7A7 (solute carrier family 7 member 7)
